Set: GOBP_REGULATION_OF_IMMUNE_RESPONSE
Species: Homo sapiens
Database: MSigDB 2026.2.Hs, GO biological process
Description: regulation of immune response
Exact source: GO:0050776

Members (995):
A2M, AARS2, ABHD17A, ABHD8, ABL1, ACOD1, ADAM8, ADCY7, AGER, AHR, AIM2, AKIRIN2, AKT1, ALOX15, ALPK1, AMBP, ANKRD17, ANXA1, AP1G1, AP3B1, APOE, APP, APPL1, APPL2, ARG1,
ARG2, ARID5A, ARRB2, ASCL2, ATG12, ATG5, AURKB, AZGP1, B2M, BAG6, BANF1, BANK1, BATF, BAX, BCAR1, BCL10, BCL2, BCL6, BECN1, BIRC2, BIRC3, BLK, BLNK, BMX, BPIFB1,
BRCC3, BRD2, BRD4, BTK, BTLA, BTN1A1, BTN2A1, BTN2A2, BTN2A3P, BTN3A1, BTN3A2, BTN3A3, BTNL10P, BTNL2, BTNL3, BTNL8, BTNL9, BTRC, C1QA, C1QB, C1QBP, C1QC, C1R, C1S, C2,
C3, C3AR1, C4A, C4B, C4BPA, C4BPB, C5, C5AR1, C5AR2, C6, C7, C8A, C8B, C8G, C9, C9orf72, CACTIN, CADM1, CALHM6, CAMP, CARD10, CARD11, CARD14, CARD8, CARD9,
CASP1, CASP6, CASP8, CASR, CBL, CBLB, CCDC134, CCDC92, CCL19, CCL5, CCR2, CCR7, CD14, CD160, CD177, CD19, CD1A, CD1B, CD1C, CD1D, CD1E, CD200, CD200R1, CD22, CD226,
CD24, CD247, CD274, CD276, CD28, CD300A, CD300C, CD300E, CD300H, CD300LB, CD300LD, CD300LF, CD33, CD36, CD38, CD3D, CD3E, CD3G, CD4, CD40, CD46, CD47, CD5, CD55, CD59,
CD5L, CD69, CD7, CD72, CD74, CD79A, CD79B, CD80, CD81, CD86, CD8A, CD8B, CD8B2, CDC37, CEACAM1, CEP63, CFB, CFD, CFH, CFHR1, CFHR2, CFHR3, CFHR4, CFHR5, CFI,
CFP, CGAS, CHUK, CLC, CLCF1, CLEC12A, CLEC12B, CLEC2A, CLEC2B, CLEC2D, CLEC4E, CLEC6A, CLEC7A, CLNK, CLPB, CLU, CMKLR1, CNOT7, COL3A1, COLEC10, COLEC11, CPT1A, CPTP, CR1, CR1L,
CR2, CREBBP, CRK, CRTAM, CSK, CSNK1A1, CTLA4, CTSH, CTSS, CXCL13, CYBA, CYLD, CYRIB, DAB2IP, DCST1, DDRGK1, DDX39A, DDX3X, DDX41, DDX60, DENND1B, DGKZ, DHX33, DHX35, DHX58,
DHX9, DNAJA3, DRD2, DTX4, DUSP22, DUSP3, EBI3, ECSIT, EGFR, EIF2AK2, EIF2AK4, EIF2B1, EIF2B2, EIF2B3, EIF2B4, EIF2B5, EIF4E2, ENPP3, ENTPD7, EP300, EPG5, EPHB2, ERAP1, ERBIN, EREG,
ERMAP, EZR, F2RL1, FADD, FAM120A, FAM3A, FBXL2, FBXO38, FCAR, FCER1A, FCER1G, FCER2, FCGR1A, FCGR1BP, FCGR2A, FCGR2B, FCGR2C, FCGR3A, FCGR3B, FCHO1, FCMR, FCN1, FCN2, FCN3, FCRL3,
FER, FFAR2, FGL1, FGR, FKBP1A, FOXJ1, FOXP1, FOXP3, FPR1, FPR2, FPR3, FURIN, FUT7, FYB1, FYB2, FYN, FZD5, GATA3, GATA6, GBP1, GBP2, GBP5, GCSAM, GCSAML, GDI1,
GFI1, GIGYF2, GNAS, GP6, GPATCH3, GPLD1, GPR108, GPR151, GPR31, GPR32, GPR32P1, GPR33, GPR65, GPS2, GRAMD4, GRB2, GRN, GSDME, GZMK, HAVCR2, HCK, HCST, HDAC6, HERC5, HERC6,
HEXIM1, HFE, HHLA2, HLA-A, HLA-B, HLA-C, HLA-DMA, HLA-DMB, HLA-DOA, HLA-DOB, HLA-DPA1, HLA-DPB1, HLA-DQA1, HLA-DQA2, HLA-DQB1, HLA-DQB2, HLA-DRA, HLA-DRB1, HLA-DRB3, HLA-DRB4, HLA-DRB5, HLA-E, HLA-F, HLA-G, HLA-H,
HMCES, HMGB1, HMGB2, HMSD, HRG, HSP90AA1, HSP90B1, HSPA1A, HSPA1B, HSPA8, HSPD1, ICOSLG, IFI16, IFI35, IFIH1, IFNA2, IFNB1, IFNG, IFNK, IFNL1, IFNL2, IFNL3, IFNL4, IGHA1, IGHA2,
IGHD, IGHE, IGHG1, IGHG2, IGHG3, IGHG4, IGHM, IGKC, IGLC1, IGLC3, IGLC6, IGLC7, IKBKB, IKBKE, IKBKG, IL10, IL12A, IL12B, IL12RB1, IL12RB2, IL15, IL17A, IL17F, IL18, IL18BP,
IL18R1, IL1B, IL1R1, IL2, IL21, IL23A, IL23R, IL27, IL27RA, IL33, IL33R, IL4, IL40, IL4I1, IL6, IL6ST, INAVA, INPP5D, INPPL1, INS, IPO5, IRAK1, IRAK2, IRAK3, IRAK4,
IRF1, IRF2, IRF3, IRF4, IRF5, IRF7, IRGM, ISG15, ITCH, ITGAM, ITGB2, ITK, ITPRIPL1, JAK3, JUNB, KARS1, KAT2A, KAT5, KCNK13, KCNK6, KCNN4, KHDRBS1, KIR2DL1, KIR2DL2, KIR2DL3,
KIR2DL4, KIR2DL5A, KIR2DL5B, KIR2DS1, KIR2DS2, KIR2DS3, KIR2DS4, KIR2DS5, KIR3DL1, KIR3DL2, KIR3DL3, KIR3DS1, KIR3DX1, KIT, KLHL22, KLHL6, KLK3, KLRB1, KLRC1, KLRC2, KLRC3, KLRC4, KLRC4-KLRK1, KLRD1, KLRK1,
KMT5B, KMT5C, KRT1, LACC1, LAG3, LAIR1, LAIR2, LAMP1, LAMP2, LAPTM5, LAT, LAT2, LATS1, LATS2, LAX1, LBP, LCK, LCP2, LEP, LGALS1, LGALS3, LGALS9, LGALS9B, LGALS9C, LGR4,
LILRA1, LILRA2, LILRA3, LILRA4, LILRA5, LILRA6, LILRB1, LILRB2, LILRB3, LILRB4, LILRB5, LIME1, LIMK1, LOXL3, LPXN, LRCH4, LRP8, LRRC14, LRRC19, LTF, LY96, LYAR, LYN, LYPLAL1, MAD2L2,
MALT1, MAP2K4, MAP2K6, MAP2K7, MAP3K1, MAP3K7, MAPK10, MAPK14, MAPK3, MAPK8, MAPK9, MAPKAPK2, MAPKAPK3, MARCHF5, MARK4, MASP1, MASP2, MATR3, MAVS, MBL2, MC5R, MEF2C, MEFV, METTL3, MFHAS1,
MICA, MICB, MIF, MIR105-1, MIR136, MIR140, MIR146A, MIR149, MIR17, MIR181B1, MIR18A, MIR19A, MIR19B1, MIR200B, MIR200C, MIR20A, MIR21, MIR210, MIR302E, MIR34A, MIR4691, MIR520B, MIR520E, MIR708, MKRN2,
MLH1, MMP12, MNDA, MOG, MR1, MS4A1, MSH2, MSR1, MUL1, MYD88, MYO1F, MYO1G, N4BP1, NAGK, NAIP, NCF1, NCK1, NCKAP1L, NCR1, NCR3, NECTIN2, NECTIN4, NEK7, NFAM1, NFATC2,
NFE2L2, NFKB1, NFKBIA, NFKBID, NFKBIL1, NFKBIZ, NINJ1, NLRC3, NLRC4, NLRC5, NLRP1, NLRP10, NLRP2B, NLRP3, NLRP4, NLRP6, NLRX1, NMI, NMU, NOD1, NOD2, NONO, NOP53, NOS2, NPLOC4,
NPY, NPY5R, NR1D1, NR1H2, NR1H3, NR1H4, NR4A3, OAS1, OAS3, OASL, OGT, OPA1, OR6A2, OTOP1, OTUD4, OTUD5, OTULIN, P2RX7, PAK1, PAK2, PAK3, PARK7, PARP1, PARP14, PARP3,
PARP9, PAXIP1, PCBP2, PCK1, PDCD1, PDCD1LG2, PDE4B, PDE4D, PDPK1, PELI2, PGC, PHB1, PHB2, PHPT1, PIANP, PIGR, PIK3AP1, PIK3C3, PIK3CA, PIK3CD, PIK3R1, PIK3R6, PIKFYVE, PIM1, PJA2,
PLA2G1B, PLA2G2D, PLA2G4A, PLA2G5, PLA2G6, PLCG1, PLCG2, PLD2, PLD3, PLEKHA1, PLK2, PLPP4, PLSCR1, PLSCR2, PMS2, POLR3B, POLR3C, POLR3D, POLR3F, POLR3G, POMC, PPARG, PPP2CA, PPP6C, PPT1,
PQBP1, PRAM1, PRKAA1, PRKAR1A, PRKAR1B, PRKAR2A, PRKAR2B, PRKCB, PRKCD, PRKCE, PRKCH, PRKCQ, PRKCZ, PRKD1, PRKD2, PRKDC, PRMT5, PRNP, PSG9, PSMA1, PSMB4, PSPC1, PTK2, PTPN1, PTPN11,
PTPN2, PTPN22, PTPN6, PTPRC, PTPRJ, PTPRS, PUM1, PUM2, PVR, PVRIG, PYCARD, PYDC2, PYDC5, PYHIN1, RAB11FIP2, RAB29, RAB7B, RAET1E, RAET1G, RAET1L, RALB, RAP1A, RARA, RASGRP1, RASGRP4,
RBCK1, RBM14, RBM47, RC3H1, RC3H2, REG3G, RELA, RFTN1, RGCC, RHBDF2, RIF1, RIGI, RIOK3, RIPK2, RIPK3, RNF115, RNF125, RNF135, RNF144A, RNF170, RNF185, RNF220, RNF31, RNF34, RNF39,
RPS19, RPS6KA3, RSAD2, RTN4, S100A14, S100A8, S100A9, SAMHD1, SAMSN1, SARM1, SASH3, SCIMP, SEC14L1, SECTM1, SELENOS, SERPINB4, SERPINB9, SERPING1, SFN, SFPQ, SH2B2, SH2D1A, SH2D1B, SHLD1, SHLD2,
SHLD3, SIN3A, SIRAL1, SIRT1, SIVA1, SKAP1, SLA2, SLAMF1, SLAMF6, SLAMF8, SLC11A1, SLC15A2, SLC15A3, SLC15A4, SLC19A1, SLC22A13, SLC39A6, SLC46A2, SMAD3, SMAD6, SMAD7, SMCR8, SMIM30, SMPDL3A, SMPDL3B,
SMURF1, SMURF2, SOCS5, SOS1, SPG21, SPHK2, SPI1, SPINK5, SPN, SPNS2, SPPL2A, SPPL2B, SPPL3, SPSB3, SQSTM1, SRC, STAP1, STAT2, STAT5A, STING1, STMP1, STOML2, STX4, STX7, SUPT6H,
SUSD4, SYK, TAB1, TAOK3, TARBP2, TASL, TAX1BP1, TBK1, TBX21, TEC, TESPA1, TFRC, TGFB1, TGFB2, THEMIS, THEMIS2, THY1, TICAM1, TICAM2, TIFA, TIFAB, TIGIT, TIRAP, TKFC, TLR1,
TLR10, TLR2, TLR3, TLR4, TLR5, TLR6, TLR7, TLR8, TLR9, TMIGD3, TNF, TNFAIP3, TNFRSF14, TNFRSF1B, TNFRSF21, TNFSF13, TNFSF18, TNFSF4, TNIP1, TNIP2, TNIP3, TOMM70, TP53BP1, TRAC, TRAF2,
TRAF3, TRAF3IP3, TRAF6, TRAFD1, TRAT1, TRBC1, TRBC2, TRDC, TREM2, TREML4, TREX1, TRGC1, TRGC2, TRIL, TRIM10, TRIM11, TRIM15, TRIM21, TRIM25, TRIM3, TRIM31, TRIM32, TRIM41, TRIM5, TRIM56,
TRIM6, TRIM62, TRIM65, TRIM69, TRPM4, TSPAN6, TTLL12, TXK, TYRO3, TYROBP, UBASH3A, UBE2K, UBE2N, UBQLN1, UBR2, UFD1, UFL1, ULBP1, ULBP2, ULBP3, UNC93B1, USP15, USP17L2, USP18, USP27X,
USP29, USP38, USP5, USP50, VAV1, VAV2, VAV3, VSIG4, VSIR, VTCN1, WAS, WDFY1, WDR41, WNK1, WNT5A, XBP1, XCL1, XIAP, XRCC5, XRCC6, YES1, YTHDF2, YTHDF3, YWHAE, YWHAG,
YWHAZ, ZAP70, ZBP1, ZBTB1, ZC3H12A, ZC3HAV1, ZCCHC3, ZDHHC1, ZDHHC12, ZDHHC18, ZDHHC3, ZDHHC4, ZDHHC5, ZDHHC9, ZNF683, ZNFX1, ZNRF1, ZNRF4, ZP3, ZP4
